Myosin X complex
Homo sapiens, Enrichr library Jensen COMPARTMENTS

Set type: proteins located in a subcellular compartment
Resource: http://compartments.jensenlab.org/

Genes (73):
- RDX (radixin)
- MAP4K3 (mitogen-activated protein kinase kinase kinase kinase 3)
- CSPG5 (chondroitin sulfate proteoglycan 5)
- PIP4K2A (phosphatidylinositol-5-phosphate 4-kinase type 2 alpha)
- HSA-MIR-494-3P
- HSA-MIR-141-3P
- RILPL2 (Rab interacting lysosomal protein like 2)
- FYRD1 (FYRN and FYRC domains INO80 complex interactor 1)
- SLC22A7 (solute carrier family 22 member 7)
- VASP (vasodilator stimulated phosphoprotein)
- TACSTD2 (tumor associated calcium signal transducer 2)
- CDH18 (cadherin 18)
- ARPC3 (actin related protein 2/3 complex subunit 3)
- SOST (sclerostin)
- CHGB (chromogranin B)
- HSA-MIR-320B
- SOCS1 (suppressor of cytokine signaling 1)
- FSCN1 (fascin actin-bundling protein 1)
- AKAP6 (A-kinase anchoring protein 6)
- DAB2 (DAB adaptor protein 2)
- NT5M (5',3'-nucleotidase, mitochondrial)
- CDC42 (cell division cycle 42)
- MYO1C (myosin IC)
- EZR (ezrin)
- TNFRSF12A (TNF receptor superfamily member 12A)
- LLGL2 (LLGL scribble cell polarity complex component 2)
- LMNB1 (lamin B1)
- PCDH20 (protocadherin 20)
- MYO5A (myosin VA)
- NLRP12 (NLR family pyrin domain containing 12)
- TNKS2 (tankyrase 2)
- ADD1 (adducin 1)
- ELMO2 (engulfment and cell motility 2)
- TNFSF12 (TNF superfamily member 12)
- CD180 (CD180 molecule)
- FSCN3 (fascin actin-bundling protein 3)
- LGALS1 (galectin 1)
- MYO10 (myosin X)
- SBF1 (SET binding factor 1)
- LGR5 (leucine rich repeat containing G protein-coupled receptor 5)
- MSN (moesin)
- WDTC1 (WD and tetratricopeptide repeats 1)
- DCSTAMP (dendrocyte expressed seven transmembrane protein)
- BMPR1A (bone morphogenetic protein receptor type 1A)
- CDH2 (cadherin 2)
- NEO1 (neogenin 1)
- CTSE (cathepsin E)
- GNRH1 (gonadotropin releasing hormone 1)
- NOG (noggin)
- DCC (DCC netrin 1 receptor)
- ARPC1A (actin related protein 2/3 complex subunit 1A)
- EPB41 (erythrocyte membrane protein band 4.1)
- FLRT3 (fibronectin leucine rich transmembrane protein 3)
- RAB7A (RAB7A, member RAS oncogene family)
- CDK16 (cyclin dependent kinase 16)
- TMEM237 (transmembrane protein 237)
- SOX11 (SRY-box transcription factor 11)
- MLPH (melanophilin)
- HSA-MIR-3679-3P
- MARCHF6 (membrane associated ring-CH-type finger 6)
- FBXL7 (F-box and leucine rich repeat protein 7)
- MYO1A (myosin IA)
- MYO1E (myosin IE)
- LGR4 (leucine rich repeat containing G protein-coupled receptor 4)
- EFNB1 (ephrin B1)
- PNP (purine nucleoside phosphorylase)
- BMP6 (bone morphogenetic protein 6)
- HSA-MIR-381-3P
- PLEK (pleckstrin)
- PCDH10 (protocadherin 10)
- PIP5K1A (phosphatidylinositol-4-phosphate 5-kinase type 1 alpha)
- BMPR1B (bone morphogenetic protein receptor type 1B)
- PRKCH (protein kinase C eta)
